Organism: Rattus norvegicus
Source: Rat Genome Database disease ontology annotations
Evidence codes: ISO sequence orthology

Genes annotated directly (3):
- Fcgr2a (Fc gamma receptor 2A): ISO PMID:19129718
- Kel (Kell metallo-endopeptidase (Kell blood group)): ISO from ClinVar PMID:25741868
- Slc14a1 (solute carrier family 14 member 1 (Kidd blood group)): ISO from ClinVar

Further genes annotated to more specific terms (79):
Svopl Ptpn11 Hras Tk2 Galnt14 Foxc2 Gldn Nkx2-5 Alb Trio Mdfic Pafah1b1 Gba1 Ryr3 Thsd1 Ccbe1 Ascc1 Ryr1 Mgat2 Dhcr24 Fzd6 Rit1 Cbl Myo18a Ubn1
Adamts3 Chrna1 Ehbp1l1 Slc26a3 Ephb4 Gusb Notch2 Nsd1 Hbb-b1 Lbr Smarcb1 Rock2 Lztr1 Wdr44 Shoc2 Flvcr1 Sos1 Prpf19 Mybphl Cftr Arid1a Mocs3 Vps13d Arid1b Piezo1
Col1a1 Dnah14 Cln5 Foxp3 Arsl Myrf Slc17a5 Neb Aars2 Prkar1a Cdc42 Neu1 Ugt1a1 Calcrl Ctsa Fen1 Flt4 Acta1 Sftpa1 Myom1 Rapsn Hba-a2 Serpina11 Cdan1 Lars2
Sec23b Sufu Slc12a1 Kif19

Disease: hemolytic disease of the fetus
A microcytic anemia that is characterized by Rho(D) incompatibility, which may develop when a woman with Rh-negative blood is impregnated by an individual with Rh-positive blood and conceives a fetus with Rh-positive blood, sometimes resulting in hemolysis.
Identifier: DOID:1098
Synonyms: alloimmune HDFN; EF - erythroblastosis foetalis; Erythroblastosis Fetali; Erythroblastosis Fetalis; fetal erythroblastosis; haemolytic disease due to rhesus isoimmunisation
Parent terms: is a microcytic anemia; is a immune system disease; is a Fetal Diseases; is a Infant, Newborn, Diseases
Child terms with annotated genes: kernicterus (1); Hydrops Fetalis (78)
